Organism: Homo sapiens
Source: DrugCentral

Targets (7):
- GABRA5 (gamma-aminobutyric acid type A receptor subunit alpha5): positive allosteric modulator; mechanism of action; ion channel
- GABRB3 (gamma-aminobutyric acid type A receptor subunit beta3): positive allosteric modulator; mechanism of action; ion channel
- GABRA1 (gamma-aminobutyric acid type A receptor subunit alpha1): positive allosteric modulator; mechanism of action; ion channel
- GABRB2 (gamma-aminobutyric acid type A receptor subunit beta2): positive allosteric modulator; mechanism of action; ion channel
- GABRG2 (gamma-aminobutyric acid type A receptor subunit gamma2): positive allosteric modulator; mechanism of action; ion channel
- GABRA2 (gamma-aminobutyric acid type A receptor subunit alpha2): positive allosteric modulator; mechanism of action; ion channel
- GABRA3 (gamma-aminobutyric acid type A receptor subunit alpha3): positive allosteric modulator; mechanism of action; ion channel

Compound: estazolam
